Transcription factor: EOMES (eomesodermin)
Species: Homo sapiens
Database: ChEA3 tissue library, other lower GI
Content: genes co-expressed with the factor in samples of this tissue

Co-expressed genes (300):
FASLG, KLRC1, RP11-686D22.10, NAA50, KLRF2, RRM2P3, CCR5, USP9YP21, GPR174, TRGC1, GZMA, PIK3R1, RP11-488L18.4, TRAM1, EIF4E3, CLEC12A, LEPR, IKZF5, GALNT13, CH507-9B2.9, MOB1B, KLRC3, IL6ST, GNAI1, ANGPTL5,
RANBP6, CDC42, GOLGA6L5P, CDC50A, CAPZA2, SPCS3, SINHCAF, DEFB124, ADSS2, ELK4, RP4-800G7.3, KLRC2, C10orf88, PAQR3, VN1R83P, ACTR2, ADGRL4, HNRNPH3, CLK1, PCMTD2, DDX6, RNF146, GOLGA8J, CTD-2331H12.5, RANBP3L,
GPR27, GOLGA8N, AC008746.5, HNRNPA3, CNOT8, MIS12, SAMD3, RP11-402J7.2, OSGIN2, FAM199X, TBC1D15, ITM2B, PITPNB, ZFAND6, OGA, SHC4, TMEM167A, RP11-730B22.1, CMTM6, CD200R1, IVNS1ABP, SPMIP3, PTPN11, TMEM165, TRAK2,
XBP1P1, YWHAZ, PTGES3P1, PURB, PRKAA1, PRKAR1A, NDFIP1, ZBTB1, FCF1P8, GOLT1B, TMED5, CAPZA1, ID4, CLDN12, GZMK, PAIP1P1, SYPL1, SAR1A, ZNF878, IPO7, RP11-463D19.2, RP11-82K18.2, IGIP, TRIM60P18, SLC33A1,
NUFIP2, PHF11, UBE2E1, RCBTB1, HSPE1-MOB4, RP3-468K18.6, VPS26A, SLC66A3, KLRC4, INSIG2, TRMT13, MSANTD2, CCDC82, RP11-1267H10.2, KLRF1, PRPS1P2, RP11-521C10.1, CATSPERE, ZBTB6, PPM1B, RABGGTB, UHMK1, RAD23B, ZBTB26, OR1H1P,
EMC2, SCOC, ATP6AP2, UFM1, BBS10, CCDC117, RP11-1099M24.8, LYSMD3, PPTC7, ETNK1, CTC-493P15.2, STAP1, SOAT1, SLC38A2, GMFB, RP11-155G14.5, RIMKLB, DDX3X, ZFAND5, MTND3P10, LRRC70, JRKL, RP11-573M3.3, RAB5A, BNIP3P11,
ZNF670, GTF2H2C_2, TMED2, SYNCRIP, TMED10, HSDL1, LONRF1, OSTCP1, ATP6V1A, RP11-365F18.6, P2RY10, ZMPSTE24, TTC14, B3GNT2, CLDND1, UBL5P4, IL1R1, CH17-258A22.4, RP11-110I1.5, CYYR1, BMI1, AL022345.7, ZBTB10, SELENOF, CBFB,
TRA2A, LARP4, CDC7, FMR1, CALM2P2, RP11-397J20.1, CCNJ, AC069282.6, RP11-632K20.7, ERVFRD-3, ZNF217, SEC63, TM4SF18, RP1-39G22.4, ZNF816-ZNF321P, RORA, LIPI, DNAJB9, RP11-536L3.4, NLGN4X, PPP1CB, KLHL2, LRATD2, SRSF6, TRAV13-1,
HIPK3, AC087350.1, RP11-192M23.1, ERI1, RP11-411B10.8, MORF4L1, PTPN12, CEPT1, JPH1, CHORDC1, ZNF182, RP11-242D8.2, RAPH1, ARPP19, RP11-474D14.2, RP11-562I5.1, NEPNP, PAN3, C2CD5, MTND5P1, EVI2B, SNX10, MYSM1, DDX5, SACM1L,
CTSO, LIG4, POLG2, CD46, TMEM167B, FCF1P2, MTND5P28, ADAM10, CGGBP1, YAP1, RP11-326C3.16, TRGJP1, ARB2BP, RECQL, ORMDL1, NT5C2, YWHAZP4, DYNLT3, KLHL9, FOXD4L5, LRRC39, AASS, PCDHB4, UBE2W, ZNF449,
TAS2R20, TAF13, SFPQ, ZNF655, STAM2, C6orf62, SLC7A2, GRAMD1C, CTD-2623N2.3, SOCS4, CTAGE7P, NXT2, AC069257.6, RP11-537E18.1, NCAPGP2, DENR, RPL31P52, FGFR1OP2, BMS1P16, POLR2KP1, UBE2D1, CAPRIN1, ZRANB2, NOXRED1, ARF6,
POLI, EXOC8, AL109927.1, CERT1, MICU2, BZW1, PRPF39, EIF1AX, RP11-724O16.1, RBL2, SNRPGP14, RP11-562I5.2, ATAD1, ELOCP19, MFAP3L, ZNF770, RP13-210D15.8, MTND6P21, TMEM181, UBE2K, GPR34, TMEM123, ZDHHC17, MTATP6P26, ZBTB33
